# Duane retraction syndrome

Organism: Homo sapiens
Source: Orphanet rare diseases and associated genes

A rare, ocular congenital cranial dysinnervation disorder characterized by limited horizontal eye movement accompanied by globe retraction and palpebral fissure narrowing on attempted adduction.

Associated genes (3):
- CHN1 (chimerin 1): disease-causing germline mutation(s), PMID:18653847
- MAFB (MAF bZIP transcription factor B): disease-causing germline mutation(s) (loss of function), PMID:27181683
- SALL4 (spalt like transcription factor 4): disease-causing germline mutation(s), PMID:23687435

Identifier: ORPHA:233
Parent terms: is a Congenital cranial dysinnervation disorder; is a Rare genetic brainstem or cerebellar disorder with ophthalmic involvement as a major feature; is a Rare brainstem or cerebellar disorder with ophthalmic involvement as a major feature
